peptidyltransferase activity (GO:0000048)
Homo sapiens, miEAA, GO Annotations indirect mature

microRNAs (2):
- hsa-miR-335-5p
- hsa-miR-346
